arginine-tRNA ligase activity
Rattus norvegicus, Gene Ontology annotations

Catalysis of the reaction: ATP + L-arginine + tRNA(Arg) = AMP + diphosphate + L-arginyl-tRNA(Arg).

Identifier: GO:0004814
Synonyms: arginyl-tRNA synthetase activity
Parent terms: is a aminoacyl-tRNA ligase activity
Aspect: molecular function
Evidence codes: IBA biological aspect of ancestor; IDA direct assay; IEA electronic annotation; ISO sequence orthology

Genes annotated directly (3):
- Dalrd3 (DALR anticodon binding domain containing 3): enables, IEA
- Rars1 (arginyl-tRNA synthetase 1): enables, IDA PMID:7082655; IEA; IBA; ISO
- Rars2 (arginyl-tRNA synthetase 2, mitochondrial): enables, IEA; IBA; ISO
